# Ahdc1

Organism: Mus musculus
Source: miEAA, miRTarBase mature

microRNAs (5):
- mmu-miR-129-5p
- mmu-miR-686
- mmu-miR-6951-3p
- mmu-miR-7116-3p
- mmu-miR-7231-3p
